GEMCITABINE
Homo sapiens, DGIdb

Targets (91):
- ACSS2 (acyl-CoA synthetase short chain family member 2): PharmGKB
- ALG10 (ALG10 alpha-1,2-glucosyltransferase): PharmGKB
- ALOX5AP (arachidonate 5-lipoxygenase activating protein): PharmGKB
- AR (androgen receptor): DTC
- ATAT1 (alpha tubulin acetyltransferase 1): PharmGKB
- BAZ2B (bromodomain adjacent to zinc finger domain 2B): PharmGKB
- BRAF (B-Raf proto-oncogene, serine/threonine kinase): JAX-CKB
- BRCA1 (BRCA1 DNA repair associated): CIViC, NCI
- BRCA2 (BRCA2 DNA repair associated): CIViC
- BTRC (beta-transducin repeat containing E3 ubiquitin protein ligase): PharmGKB
- C6orf15 (chromosome 6 open reading frame 15): PharmGKB
- CAMK4 (calcium/calmodulin dependent protein kinase IV): PharmGKB
- CBL (Cbl proto-oncogene): JAX-CKB
- CD274 (CD274 molecule): JAX-CKB
- CDA (cytidine deaminase): NCI
- CDC5L (cell division cycle 5 like): PharmGKB
- CDKN2A (cyclin dependent kinase inhibitor 2A): JAX-CKB
- CDSN (corneodesmosin): PharmGKB
- CHEK1 (checkpoint kinase 1): NCI
- CIP2A (cellular inhibitor of PP2A): CIViC
- CYP2C8 (cytochrome P450 family 2 subfamily C member 8): PharmGKB
- DCP1B (decapping mRNA 1B): PharmGKB
- DDX53 (DEAD-box helicase 53): PharmGKB
- DOCK8 (dedicator of cytokinesis 8): PharmGKB
- ERBB2 (erb-b2 receptor tyrosine kinase 2): NCI
- ERCC1 (ERCC excision repair 1, endonuclease non-catalytic subunit): CIViC
- ESR2 (estrogen receptor 2): PharmGKB
- ETS2 (ETS proto-oncogene 2, transcription factor): PharmGKB
- FANCC (FA complementation group C): CIViC
- FGFR3 (fibroblast growth factor receptor 3): CIViC
- FHL2 (four and a half LIM domains 2): PharmGKB
- FKBP5 (FKBP prolyl isomerase 5): PharmGKB
- GPX5 (glutathione peroxidase 5): PharmGKB
- HCP5 (HLA complex P5): PharmGKB
- HLA-C (major histocompatibility complex, class I, C): PharmGKB
- HRAS (HRas proto-oncogene, GTPase): NCI
- IGF2 (insulin like growth factor 2): CIViC
- KLC3 (kinesin light chain 3): PharmGKB
- KRAS (KRas proto-oncogene, GTPase): CGI, CIViC
- MDM2 (MDM2 proto-oncogene): JAX-CKB
- MS4A2 (membrane spanning 4-domains A2): PharmGKB
- MSH5 (mutS homolog 5): PharmGKB
- MTHFD1 (methylenetetrahydrofolate dehydrogenase, cyclohydrolase and formyltetrahydrofolate synthetase 1): PharmGKB
- MTHFR (methylenetetrahydrofolate reductase): PharmGKB
- MUCL3 (mucin like 3): PharmGKB
- NRAS (NRAS proto-oncogene, GTPase): PharmGKB
- NRG1 (neuregulin 1): CIViC
- NT5C (5', 3'-nucleotidase, cytosolic): PharmGKB
- NT5C1A (5'-nucleotidase, cytosolic IA): PharmGKB
- OR4D6 (olfactory receptor family 4 subfamily D member 6): PharmGKB
- PIK3CA (phosphatidylinositol-4,5-bisphosphate 3-kinase catalytic subunit alpha): JAX-CKB
- POLA1 (DNA polymerase alpha 1, catalytic subunit): inhibitor; ChEMBL
- POLA2 (DNA polymerase alpha 2, accessory subunit): inhibitor; ChEMBL
- POLD1 (DNA polymerase delta 1, catalytic subunit): inhibitor; ChEMBL
- POLD2 (DNA polymerase delta 2, accessory subunit): inhibitor; ChEMBL
- POLD3 (DNA polymerase delta 3, accessory subunit): inhibitor; ChEMBL
- POLD4 (DNA polymerase delta 4, accessory subunit): inhibitor; ChEMBL
- POLE (DNA polymerase epsilon, catalytic subunit): inhibitor; ChEMBL
- POLE2 (DNA polymerase epsilon 2, accessory subunit): inhibitor; ChEMBL
- POLE3 (DNA polymerase epsilon 3, accessory subunit): inhibitor; ChEMBL
- POLR1G (RNA polymerase I subunit G): PharmGKB
- PPCDC (phosphopantothenoylcysteine decarboxylase): PharmGKB
- PPP1R13L (protein phosphatase 1 regulatory subunit 13 like): PharmGKB
- PPP1R18 (protein phosphatase 1 regulatory subunit 18): PharmGKB
- PRB2 (proline rich protein BstNI subfamily 2): PharmGKB
- PRIM1 (DNA primase subunit 1): inhibitor; ChEMBL
- PRIM2 (DNA primase subunit 2): inhibitor; ChEMBL
- PRRC2A (proline rich coiled-coil 2A): PharmGKB
- PSORS1C1 (psoriasis susceptibility 1 candidate 1): PharmGKB
- PTEN (phosphatase and tensin homolog): JAX-CKB
- RAF1 (Raf-1 proto-oncogene, serine/threonine kinase): PharmGKB
- RRM1 (ribonucleotide reductase catalytic subunit M1): inhibitor; CIViC, ChEMBL, ClearityFoundationBiomarkers, ClearityFoundationClinicalTrial, DTC, GuideToPharmacology, TdgClinicalTrial
- RRM2 (ribonucleotide reductase regulatory subunit M2): inhibitor; ChEMBL, ClearityFoundationClinicalTrial, GuideToPharmacology, TTD
- RRM2B (ribonucleotide reductase regulatory TP53 inducible subunit M2B): inhibitor; ChEMBL, ClearityFoundationClinicalTrial
- SERPINA5 (serpin family A member 5): PharmGKB
- SERPINC1 (serpin family C member 1): PharmGKB
- SH2D5 (SH2 domain containing 5): PharmGKB
- SLC29A1 (solute carrier family 29 member 1 (Augustine blood group)): CGI, CIViC
- SLC29A2 (solute carrier family 29 member 2): PharmGKB
- SLCO1B1 (solute carrier organic anion transporter family member 1B1): PharmGKB
- SMAD4 (SMAD family member 4): CIViC
- TENT4A (terminal nucleotidyltransferase 4A): PharmGKB
- TGM2 (transglutaminase 2): NCI
- TNC (tenascin C): CIViC
- TNF (tumor necrosis factor): PharmGKB
- TP53 (tumor protein p53): CGI, JAX-CKB
- UBASH3B (ubiquitin associated and SH3 domain containing B): PharmGKB
- WEE1 (WEE1 G2 checkpoint kinase): CIViC
- WWOX (WW domain containing oxidoreductase): PharmGKB
- XRCC1 (X-ray repair cross complementing 1): CIViC
- XYLT2 (xylosyltransferase 2): PharmGKB
